microRNA set: L-ascorbic acid transmembrane transport (GO:0015882)
Species: Homo sapiens
Database: miEAA, GO Annotations indirect mature

microRNAs (31):
- hsa-miR-6858-5p
- hsa-miR-660-3p
- hsa-miR-3650
- hsa-miR-320b
- hsa-miR-5193
- hsa-miR-3605-5p
- hsa-miR-510-3p
- hsa-miR-6791-3p
- hsa-miR-5009-3p
- hsa-miR-196b-5p
- hsa-miR-4689
- hsa-miR-140-3p
- hsa-miR-574-5p
- hsa-miR-3649
- hsa-miR-1224-5p
- hsa-miR-203a-3p
- hsa-miR-1179
- hsa-miR-526b-5p
- hsa-miR-6881-3p
- hsa-miR-3915
- hsa-miR-4781-5p
- hsa-miR-562
- hsa-miR-3679-5p
- hsa-miR-224-3p
- hsa-miR-522-3p
- hsa-miR-1185-5p
- hsa-miR-877-3p
- hsa-miR-4321
- hsa-miR-6829-3p
- hsa-miR-6867-5p
- hsa-miR-3662
